Organism: Rattus norvegicus
Source: miRDB v6.0
Method: targets predicted by MirTarget, scored from 50 to 100; a score above 80 is most likely real

Predicted targets, score 80 to 90 (20):
- 4933416E14Rikl (RIKEN cDNA 4933416E14 gene like)
- Aldh1a2 (aldehyde dehydrogenase 1 family, member A2)
- Ankrd13a (ankyrin repeat domain 13a)
- Clcn4 (Cl-/H+ antiporter 4)
- Dennd5a (DENN domain containing 5A)
- F8 (coagulation factor VIII)
- Fmod (fibromodulin)
- Gabpa (GA binding protein transcription factor subunit alpha)
- Hmcn1 (hemicentin 1)
- Laptm4a (lysosomal protein transmembrane 4 alpha)
- Liph (lipase H)
- Naa50 (N(alpha)-acetyltransferase 50, NatE catalytic subunit)
- Ncoa1 (nuclear receptor coactivator 1)
- Nppc (natriuretic peptide C)
- Nsd2 (nuclear receptor binding SET domain protein 2)
- Ppip5k1 (diphosphoinositol pentakisphosphate kinase 1)
- Rere (arginine-glutamic acid dipeptide repeats)
- Selenoi (selenoprotein I)
- Sumo1 (small ubiquitin-like modifier 1)
- Tshz3 (teashirt zinc finger homeobox 3)

Predicted targets, score 90 to 100 (6):
Ankrd44, Grsf1, Klf3, Mmp9, Mxi1, Sox4

microRNA: rno-miR-133c
